Organism: Mus musculus
Source: Enrichr library MGI Mammalian Phenotype 2017
Set type: genes associated with a phenotype

Genes (31):
- Myo5a (myosin VA)
- Chrm1 (cholinergic receptor, muscarinic 1, CNS)
- Grid2 (glutamate receptor, ionotropic, delta 2)
- Cd247 (CD247 antigen)
- Kif17 (kinesin family member 17)
- Plcb4 (phospholipase C, beta 4)
- Ptpn4 (protein tyrosine phosphatase, non-receptor type 4)
- Gfap (glial fibrillary acidic protein)
- Trpv1 (transient receptor potential cation channel, subfamily V, member 1)
- Ube2a (ubiquitin-conjugating enzyme E2A)
- St8sia4 (ST8 alpha-N-acetyl-neuraminide alpha-2,8-sialyltransferase 4)
- Shank2 (SH3 and multiple ankyrin repeat domains 2)
- Akap5 (A kinase anchor protein 5)
- Grm2 (glutamate receptor, metabotropic 2)
- Arhgef9 (CDC42 guanine nucleotide exchange factor 9)
- Shank3 (SH3 and multiple ankyrin repeat domains 3)
- Lrrc7 (leucine rich repeat containing 7)
- Foxp2 (forkhead box P2)
- Wwc1 (WW, C2 and coiled-coil domain containing 1)
- Prkar1b (protein kinase, cAMP dependent regulatory, type I beta)
- Cdk5r1 (cyclin dependent kinase 5, regulatory subunit 1)
- Prex1 (phosphatidylinositol-3,4,5-trisphosphate-dependent Rac exchange factor 1)
- Pink1 (PTEN induced putative kinase 1)
- Wasf1 (WASP family, member 1)
- Ppp1r9b (protein phosphatase 1, regulatory subunit 9B)
- Cnr1 (cannabinoid receptor 1)
- Lama2 (laminin, alpha 2)
- Raver1 (ribonucleoprotein, PTB-binding 1)
- Camk4 (calcium/calmodulin-dependent protein kinase IV)
- Camk2a (calcium/calmodulin-dependent protein kinase II alpha)
- Cspg5 (chondroitin sulfate proteoglycan 5)

Gene set: MP:0001475 reduced long term depression
